Organism: Homo sapiens
Source: ChEA3 tissue library, colon
Content: genes co-expressed with the factor in samples of this tissue

Co-expressed genes (300):
HACD4, CSF2RA, SNX29, LYST, JAML, CASP8, PILRA, IRAK4, FGD2, CFP, PHF21A, RNF24, CSF1R, ELMO1, ADGRE3, CLEC7A, SMAP2, SNX20, IL10RA, LAT2, CD33, ANKRD44, CD4, HAVCR2, LRRC25,
LST1, NAGK, MARCHF1, SELPLG, CD300A, CYSLTR2, RASSF5, SIGLEC7, TLR1, IGSF6, CD300LF, PARVG, CD300LB, LILRA1, ADCY7, ADGRE2, FLT3LG, IL16, AIF1, TASL, CEACAM4, PARP8, GPR132, CYLD, SIRPB2,
GAPT, TIPE2, SLA, C9orf72, MEFV, ARHGAP25, LY9, FKBP15, NCKAP1L, GAB3, CD180, ALOX5AP, WAS, IL17RA, ARHGEF6, MS4A14, THEMIS2, NME8, DOCK2, SLC12A6, CREB5, PHF12, PIK3R5, LAIR1, LSP1,
P2RY13, NCF4, CEACAM3, LILRA2, TRIM38, ST8SIA4, MYO1G, ITGAX, PRAM1, ATP8B4, PTPRC, SIRPB1, FYB1, GRAP2, NINJ1, HRH2, CD247, DOCK10, RASGRP4, TLR6, SP110, GIMAP1, BIN2, ALOX5, CARD8,
GIMAP2, PCED1B, SH3BP2, INPP5D, GIT2, GRK3, WIPF1, LRRK2, TET2, CCR7, ARL11, LY86, NPL, NOD2, NFAM1, SPN, CD72, CD48, LILRB2, ADGRE4P, SSH2, CD5, TMEM71, ITGB2, PLD4,
RP11-848G14.5, CYTH4, ARHGAP9, CELF2, SIGLEC9, GPR65, TRAF3IP3, FGR, LCP1, CSTA, C5AR1, SPI1, TESPA1, CYRIA, PSTPIP1, HCST, ARHGAP30, SLA2, BEST1, PF4, GMIP, STX11, PLCB2, LCP2, LILRB3,
PTPN6, IKZF1, ELF2, AC018755.18, TLR2, NCF1, C16orf54, DAPP1, DPEP2, HLA-DMB, MOB3A, RNF144B, NRROS, LILRB1, FGD3, AKNA, FAM110A, HCK, RGS19, AOAH, PTAFR, SCIMP, ARRB2, DOCK8, NAPSB,
MSL3, CD1C, ARHGDIB, TMEM273, SLC31A2, LPXN, CLEC12A, SEMA4A, CD1D, HERPUD2, RIN3, CD7, LIMD2, NLRP1, NCF2, PRKCB, VAV1, SIGLEC10, UCP2, APBB1IP, CYP4F3, GPR171, RAC2, MAP3K7CL, KMO,
SLC43A2, IPCEF1, CX3CR1, RUNX3, TCIRG1, CCR1, NLRC4, RP11-705C15.2, TRAF1, DOK3, EMILIN2, VENTX, RGS18, EVI2B, MYO1F, CLEC10A, IRF9, LAPTM5, PTPN7, ITGB7, SENP7, TREML2, NGLY1, CIITA, CD28,
GATAD2B, CD300C, C10orf105, RIPOR2, TRGV9, FCMR, BTLA, LILRA6, HSPBAP1, AC079325.6, NLRP12, GPR18, CERKL, FMNL1, SLC46A2, STX7, FCGR2C, SIRPG, CYTIP, CTSW, SATB1, FGL2, PIK3CD, MSRB1, TLR8,
RTN1, CD96, NFKBID, RGS14, LAT, EPC1, EVI2A, CD3E, PPWD1, TTC14, CLEC4A, IL21R, SSBP2, CD53, ITGA4, SAMHD1, AFF3, TMC8, CYBB, SIGLEC5, DOCK11, SIK3, ZEB2, NFE2, GCA,
SCML4, KCNAB2, CD300E, CD3G, FCHSD1, SSTR3, PRMT2IP, TNFSF14, RGS2, PLXNC1, CDH23, FERMT3, TLR5, CCR2, LILRA5, CRLF3, HLA-DOA, DENND2D, TMIGD2, CASS4, CD37, HCLS1, RCBTB2, ADAM8, USP15

Transcription factor: ZNF641 (zinc finger protein 641)
